Organism: Homo sapiens
Source: UniBind robust binding sites (part 4 of 4)
Method: ChIP-seq peaks with a well-placed motif match, within 1000 bases of a transcription start site; from most of the collection's experiments

Genes with a site, most supported first, continued:
EMC3, ENSG00000291224, AC022007.1, VHL, GHRL, HRH1, TAMM41, TSEN2, RAF1, ENSG00000290072, IQSEC1, NUP210, ENSG00000228242, ENSG00000290044, SLC6A6, GRIP2, MRPS25, COL6A4P1, CAPN7, SH3BP5, COLQ, ANKRD28, DPH3, OXNAD1, AC090948.2,
AC010727.1, RFTN1, AC090644.1, SATB1, KAT2B, SGO1, ENSG00000231304, UBE2E1, ENSG00000223791, RPL15, NKIRAS1, RARB, NGLY1, OXSM, SLC4A7, AZI2, ZCWPW2, ENSG00000283563, STT3B, ENSG00000288926, CRTAP, CLASP2, PDCD6IP, PDCD6IP-DT, PLCD1,
ACAA1, EXOG, SCN5A, WDR48, SCN11A, ENSG00000284669, SLC25A38, AC104850.2, RPSA, ZNF621, AC099541.1, ULK4, TRAK1, SS18L2, SEC22C, ENSG00000289558, CCDC13, ABHD5, AC006058.3, TCAIM, AC104187.1, C3orf86P, ZNF35, ENSG00000236869, KIAA1143,
KIF15, LARS2, SACM1L, ENSG00000230530, LZTFL1, FYCO1, ENSG00000288703, XCR1, CCR3, CCR5, LRRC2-AS1, ENSG00000288718, LRRC2, CCDC12, NBEAL2, KIF9, KLHL18, PTPN23, PTPN23-DT, ELP6, MAP4, ZNF589, NME6, ENSG00000289043, CCDC51,
TMA7, TREX1, PFKFB4, UCN2, UQCRC1, SLC26A6, CELSR3, ENSG00000228350, PRKAR2A, PRKAR2A-AS1, SLC25A20, ARIH2, ARIH2OS, MIR6890, QARS1, C3orf62, RHOA, TCTA, ENSG00000290318, NICN1, ENSG00000283189, DAG1, AMIGO3, GMPPB, TRAIP,
MON1A, RBM5, GNAI2, SEMA3B, ENSG00000232352, IFRD2, HYAL2, TUSC2, RASSF1, RASSF1-AS1, ZMYND10, NPRL2, CYB561D2, ENSG00000272104, TMEM115, MANF, ENSG00000288988, RBM15B, DCAF1, RAD54L2, TEX264, LOC124906237, PARP3, PCBP4, ABHD14B,
ACY1, RPL29, TWF2-DT, TWF2, PPM1M, WDR82, PHF7, BAP1, NT5DC2, GNL3, PBRM1, STIMATE, STIMATE-MUSTN1, PRKCD, TKT, DCP1A, ACTR8, SELENOK, ENSG00000289063, ERC2-IT1, TASOR, ARHGEF3, APPL1, HESX1, ENSG00000174840,
AC092418.2, SLMAP, DNASE1L3, PDHB, KCTD6, AC116036.2, RPL10AP6, ATXN7, SCAANT1, MAGI1, EOGT, ENSG00000244513, ARL6IP5, FRMD4B, LINC00877, ENSG00000163602, PPP4R2, PDZRN3, GBE1, CHMP2B, MIR4795, C3orf38, NSUN3, DHFR2, CLDND1,
CLDND1-AS1, GPR15, DCBLD2, AC091212.1, LINC00973, FILIP1L, TBC1D23, AC129803.1, NIT2, TOMM70, LNP1, TMEM45A, TFG, PCNP, ALCAM, CBLB, ENSG00000288848, ENSG00000242759, LINC01215, CIP2A, DZIP3, TAGLN3, GCSAM, TBILA, SLC35A5,
ATG3, CCDC80, RMP64, NEPRO-AS1, ATP6V1A, NAA50, AC108693.2, GRAMD1C, QTRT2, CCDC191, AC093010.2, AC026341.1, AC092468.1, ARHGAP31, CD80, ADPRH, ENSG00000272967, COX17, BTNL12P, ENSG00000282950, RABL3, GTF2E1, STXBP5L, AC072026.2, GOLGB1,
ENSG00000288868, FAM162A, MIX23, WDR5B, ENSG00000242531, WDR5B-DT, PARP9, DTX3L, PARP15, SEC22A, ADCY5, CCDC14, SLC12A8, SNX4, OSBPL11, LINC02016, AC117480.1, RAB7A, CFAP92, GP9, ISY1, ISY1-RAB43, ENSG00000288996, CNBP, LOC105374101,
HMCES, AC137695.3, H1-10, ENSG00000206417, PIK3R4, MRPL3, LOC105374114, CPNE4, UBA5, ACAD11, ENSG00000214301, CDV3, TOPBP1, ENSG00000291042, ENSG00000243832, ANAPC13, CEP63, ENSG00000288700, EPHB1, MSL2, PCCB, DBR1, RASA2, ATP1B3, TFDP2,
ATR, U2SURP, U2SURP-AS1, SLC9A9, DIPK2A, PLSCR1, ENSG00000240216, TM4SF4, RNF13, TSC22D2, SELENOT, LOC101928105, SIAH2, ENSG00000289005, P2RY12, MBNL1, MBNL1-AS1, RAP2B, AC117394.2, ENSG00000289885, SLC33A1, ENSG00000284952, LOC105374174, ENSG00000240875, LEKR1,
LINC00881, ENSG00000289409, RSRC1, GFM1, LXN, MFSD1, AC080013.5, IQCJ-SCHIP1, IFT80, SMC4, PPM1L, ENSG00000260572, GOLIM4, AC069243.1, TERC, Telomerase-vert, MYNN, LRRIQ4, ENSG00000244039, SEC62, FHL1P1, GPR160, RNU4-38P, PHC3, SKIL,
TNIK, LOC102724479, ENSG00000279673, FNDC3B, NCEH1, AC108667.2, ECT2, TBL1XR1, LINC02015, ZNF639, MFN1, USP13, TTC14, TTC14-DT, DNAJC19, SOX2-OT, MCCC1, MCF2L2, KLHL6, PARL, RPSAP31, ENSG00000283765, ABCC5-AS1, EIF2B5, ENSG00000272721,
ABCF3, EIF4G1, FAM131A, EPHB3, MAP3K13, LIPH, DGKG, CCDC50, OPA1, EEF1A1P23, LOC102724877, ENSG00000225742, ATP13A3, ENSG00000233058, MIR3137, XXYLT1-AS2, RN7SL36P, XXYLT1, ACAP2, ENSG00000225770, ENSG00000232065, PIGX, CEP19, NCBP2-AS1, MELTF,
DLG1, DLG1-AS1, RUBCN, FYTTD1, LRCH3, PCGF3, PCGF3-AS2, PCGF3-AS1, TMEM175, GAK, IDUA, FGFRL1, ENSG00000273179, SPON2, CTBP1, MAEA, UVSSA, AC147067.1, LETM1, NSD2, NELFA, POLN, HAUS3, ENSG00000290263, MXD4,
ZFYVE28, CFAP99, RNF4, SH3BP2, ADD1, NOP14, GRK4, RGS12, TMEM128, ENSG00000289032, CRMP1, JAKMIP1, C4orf50, JAKMIP1-DT, AC113615.1, TBC1D14, AC097382.3, TADA2B, CFAP184, CFAP184-OT1, GRPEL1, ENSG00000245468, PSAPL1, ABLIM2, ENSG00000290015,
SH3TC1, RNA5SP152, ACOX3, TRMT44, MIR3138, RAB28, ENSG00000288951, CPEB2, CPEB2-DT, FBXL5, CD38, TAPT1, TAPT1-AS1, LAP3, NCAPG, DCAF16, PPARGC1A, PI4K2B, SMIM20, RBPJ, AC110790.1, ARAP2, ARAP2-AS1, PGM2, TBC1D1,
LOC105374409, KLF3, ENSG00000231160, TLR1, TLR6, TMEM156, LIAS, RPL9, AC108471.3, SMIM14, SMIM14-DT, UBE2K, AC095057.4, AC095057.2, RBM47, APBB2, UCHL1, UCHL1-DT, BEND4, KCTD8, RPL21P52, SLAIN2, FRYL, SNORA26, DANCR,
LOC107986281, MIR4449, SCFD2, CLOCK, EXOC1, EXOC1-AS1, AASDH, ENSG00000269921, SPINK2, AC069307.1, POLR2B, NOA1, CENPC, UBA6, UBA6-DT, YTHDC1, UGT2B7, UTP3, RUFY3, AC009570.1, GRSF1, SLC4A4, CXCL2, ENSG00000289241, AREG,
PARM1, ODAPH, NAAA, SEPTIN11, ENSG00000289586, CCNI, ENSG00000289496, MRPL1, BMP2K, BMP2K-DT, ANTXR2, CFAP299, HNRNPD, ENSG00000272677, HNRNPDL, MIR575, SEC31A, THAP9, THAP9-AS1, LIN54, GPAT3, ARHGAP24, AFF1, KLHL8, HERC5,
ENSG00000249755, PDLIM5, UNC5C, ENSG00000271474, ENSG00000249055, EIF4E, AC019131.1, METAP1, DAPP1, LAMTOR3, DNAJB14, SLC39A8, NFKB1, AF213884.3, CISD2, SLC9B1, SLC9B2, CXXC4-AS1, CXXC4, AC004053.1, TET2, PPA2, NPNT, TBCK, AIMP1,
CYP2U1, CYP2U1-AS1, CASP6, PLA2G12A, ELOVL6, ENSG00000288913, PITX2, FAM241A, AP1AR, ENSG00000260526, NEUROG2, NEUROG2-AS1, ZGRF1, LARP7, CAMK2D, SEC24D, USP53, ENSG00000178636, GTF2IP12, ENSG00000291203, ANXA5, CCNA2, BBS7, BBS7-DT, AFG2A,
NUDT6, ENSG00000250322, FAT4, HSPA4L, MFSD8, ABHD18, LARP1B, PGRMC2, LOC101927259, AC078850.2, JADE1, SCLT1, C4orf33, AC093916.1, AARS1P1, NOCT, ENSG00000288785, NDUFC1, NAA15, RAB33B, RAB33B-AS1, MAML3, TBC1D9, ENSG00000273472, IL15,
USP38, USP38-DT, GUSBP5, ENSG00000151611, ZNF827, FBXW7, GUCY1A1, GUCY1B1, CTSO, ETFDH, C4orf46, FNIP2, SPMIP2, APELA, TRIM61, CBR4, ENSG00000251445, NEK1, ENSG00000198948, GALNT7, GALNT7-DT, SAP30, SAP30-DT, SPCS3, SPCS3-AS1,
ENSG00000289149, NEIL3, AGA, DCTD, STOX2, LINC02363, IRF2, IRF2-DT, AC099343.4, CENPU, ACSL1, ENSG00000279460, UFSP2, CFAP96, FAT1, FRG1, FRG1-DT, LRRC14B, ENSG00000225138, CEP72, ENSG00000249650, AC026740.1, CLPTM1L, ENSG00000286388, ENSG00000279908,
NDUFS6, LOC124901165, IRX2, ENSG00000186493, UBE2QL1, NSUN2, SRD5A1, LINC02102, LINC02236, AC122710.1, SEMA5A, SNHG18, CCT5, ATPSCKMT, MARCHF6, MARCHF6-DT, ANKRD33B, ENSG00000250106, ENSG00000251196, DAP, DAP-DT, PDZD2, GOLPH3, ENSG00000272086, MTMR12,
SUB1, ENSG00000249360, SLC45A2, RAI14, DNAJC21, PRLR, CAPSL, CAPSL-DT, SKP2, LMBRD2, NADK2, ENSG00000248587, EGFLAM, EGFLAM-AS5, OSMR, ENSG00000249740, PTGER4, ENSG00000289540, RPL37, GHR, AC008875.3, AC008875.1, ENSG00000251131, ANXA2R, NIM1K,
HMGCS1, TMEM267, AC114956.3, C5orf34, AC114956.1, PAIP1, NNT, ENSG00000248092, NDUFS4, ENSG00000249069, SNX18, SLC38A9, ANKRD55-AS1, IL6ST, IL6ST-DT, GPBP1, PDE4D, PDE4D-AS1, DEPDC1B, ENSG00000287434, LINC02057, DIMT1, SREK1IP1, PPWD1, CENPK,
TRIM23, TRAPPC13, SHLD3, SREK1, AC025442.1, MAST4, ENSG00000229666, PIK3R1, AC093523.1, CCNB1, AC010273.2, CDK7, AK6, RAD17, TAF9, PTCD2, MRPS27, ENSG00000244061, TNPO1, FOXD1, ANKRA2, UTP15, HEXB, ENC1, POC5,
IQGAP2, AGGF1, ENSG00000285000, OTP, TBCA, ENSG00000249372, LHFPL2, HOMER1, MTX3, ZFYVE16, ENSG00000289317, MSH3, DHFR, RASGRF2, SSBP2, ATG10, RPS23, ENSG00000205464, RASA1, MEF2C, MEF2C-AS1, LUCAT1, NR2F1-AS1, SLF1, KIAA0825,
AC025766.1, MCTP1, ARSK, SKIC3, GGCTP1, ELL2, AC104123.1, FABP5P5, LIX1, ST8SIA4, ENSG00000289912, PAM, MACIR, PJA2, ENSG00000271849, WDR36, AC008572.1, ENSG00000288965, STARD4-AS1, STARD4, NREP, ENSG00000224032, SNORA13, APC, SRP19,
REEP5, TRIM36, TICAM2, ENSG00000249249, COMMD10, ENSG00000271918, SEMA6A, SEMA6A-AS2, TNFAIP8, SRFBP1, SNX2, CSNK1G3, ENSG00000288766, AC113398.2, GRAMD2B, ALDH7A1, PHAX, LMNB1, LMNB1-DT, C5orf63, ENSG00000279446, PRRC1, AC010424.3, LYRM7, ENSG00000290020,
RAPGEF6, FNIP1, ENSG00000273217, ENSG00000279584, SLC22A4, ENSG00000197536, ENSG00000283782, LINC02863, TH2LCRR, GDF9, UQCRQ, ZCCHC10, ENSG00000287054, C5orf15, TCF7, PPP2CA, MIR3661, ENSG00000270177, ENSG00000272772, CDKL3, UBE2B, ENSG00000273345, LINC01843, CAMLG, C5orf24,
TXNDC15, ENSG00000223539, SMAD5, ENSG00000120709, KDM3B, HSPA9, CTNNA1, CTNNA1-AS1, ENSG00000280987, SNHG4, MATR3, SLC23A1, MZB1, SPATA24, DNAJC18, SMIM33, UBE2D2, PSD2-AS1, NRG2, ENSG00000254363, CYSTM1, HBEGF, SRA1, APBB3, SLC35A4,
TMCO6, ZMAT2, VTRNA1-1, ENSG00000292256, PCDHGC3, DIAPH1, ENSG00000228737, FCHSD1, PCDH1, RNF14, FBXO38, ENSG00000247199, PCYOX1L, ENSG00000253618, CSNK1A1, PPARGC1B, MIR378A, CD74, RPS14, NDST1, SYNPO-AS2, RBM22, TNIP1, ENSG00000289970, ANXA6,
GM2A, SLC36A1, MFAP3, FAM114A2, SAP30L, SAP30L-AS1, CYFIP2, ENSG00000253653, AC008676.1, ADAM19, CLINT1, ENSG00000279204, RNF145, AC134043.2, GABRB2, CCNG1, ENSG00000254186, HMMR, NUDCD2, RARS1, ENSG00000253269, FOXI1, LINC01366, ENSG00000288615, LOC100128059,
NPM1, ENSG00000288737, ERGIC1, AC008429.3, RPL26L1, RPL26L1-AS1, ATP6V0E1, RNA5SP200, BOD1, CPEB4, NOP16, HIGD2A, CLTB, FAF2, RNF44, UIMC1, NSD1, MXD3, GRK6, PRR7, DBN1, ENSG00000248996, PDLIM7, DOK3, TMED9,
CLK4, ZNF354A, ZNF354B, HMGB3P22, MAML1, SQSTM1, ENSG00000250749, MGAT1, ENSG00000280161, LINC00847, HEIH, LINC01962, TRIM41, MIR4638, SNORD96A, TRIM52, ENSG00000248275, AL035696.1, LINC03066, DUSP22, ENSG00000287265, IRF4, EXOC2, ENSG00000271727, AL357054.4,
GMDS, GMDS-DT, WRNIP1, MIR4645, ENSG00000230438, NQO2-AS1, ENSG00000271361, ENSG00000288612, TUBB2A, TGILR, RPS25P7, AL138831.2, ENSG00000288904, CDYL, ENSG00000279368, AL158817.1, SSR1, RIOK1, CAGE1, BMP6, EEF1E1, LOC105374910, ENSG00000265818, TFAP2A-AS2, ENSG00000238076,
TMEM14C, MAK, SYCP2L, SMIM13, PAGE4P1, TMEM170B, EDN1, PHACTR1, GFOD1, SIRT5, MCUR1, ENSG00000289958, RNU6-1114P, ATXN1, ENSG00000229931, ENSG00000289863, RBM24, ENSG00000287559, ENSG00000288812, CAP2, FAM8A1, ENSG00000286885, NUP153, ENSG00000272269, NHLRC1,
TPMT, KDM1B, DEK, RNF144B, LNC-LBCS, MBOAT1, ENSG00000227803, CDKAL1, SOX4, AL512380.2, RIPOR2, AL133268.3, LINC02980, H3C1, H4C1, H4C2, H3C2, ENSG00000234816, H2BC3, HFE, H2AC6, H2BC4, ENSG00000291336, H1-4, H4C4,
H4C5, H2BC8, H2AC8, H4C6, H3C8, H2AC10P, H2BC10, ENSG00000290789, H4C8, ENSG00000289447, LOC101928743, BTN2A2, ENSG00000290055, LOC105374988, ABT1, H2AC11, H4C9, H2BC12, H2AC12, ZNF184, AL021918.5, AL021918.3, AL009179.3, GPR89P, LOC100131289,
H2BC13, ENSG00000217862, H2BC14, H4C12, H2BC15, H2AC15, H4C13, ZNF165, AL121944.1, AL358933.1, ZSCAN16-AS1, ZSCAN26, ENSG00000276302, ZKSCAN3, ZSCAN23, LINC01623, TRIM27, HLA-F, ENSG00000225864, ENSG00000176998, HLA-V, HLA-A, POLR1H, POLR1HASP, ENSG00000278773,
TRIM39, HCG18, ENSG00000270604, RPP21, LINC02569, PRR3, GNL1, MRPS18B, PPP1R10, ATAT1, C6orf136, PPP1R18, NRM, FLOT1, HCG22, HCG27, AL662844.4, HLA-C, ENSG00000288813, ENSG00000229836, MIR6891, ENSG00000228432, HLA-B, AL671883.3, LTA,
ENSG00000289406, TNF, APOM, BAG6, CSNK2B, GPANK1, ENSG00000263020, VARS1, SNORD48, SNHG32, NEU1, C2, EHMT2, ZBTB12, ATF6B, FKBPL, PPT2, PPT2-EGFL8, LOC100507547, ENSG00000285085, PBX2, GPSM3, HLA-DQB1-AS1, HLA-DQB1, HLA-DMA,
ENSG00000248993, HLA-DPA1, RING1, ENSG00000288751, HCG25, ENSG00000289975, VPS52, RPS18, PFDN6, WDR46, MIR6834, RGL2, DAXX, PHF1, CUTA, SYNGAP1, ZBTB9, ENSG00000274259, ENSG00000204188, LINC00336, UQCC2, ENSG00000288879, HMGA1, SMIM29, SMIM29-AS1,
ILRUN, ILRUN-AS1, PPARD, MIR7111, MAPK14, SRSF3, CDKN1A, DINOL, PPIL1, MTCH1, PIM1, CMTR1, MIR4462, ENSG00000279942, ZFAND3, ZFAND3-DT, BTBD9, SAYSD1, TUBBP9, ENSG00000237947, ENSG00000231102, USP49, CCND3, UBR2, TBCC,
PEX39, RRP36, MRPL2, KLC4, SRF, ENSG00000245261, CRIP3, DLK2, YIPF3, XPO5, POLH, LINC03040, ENSG00000231881, HSP90AB1, SLC35B2, NFKBIE, SPATS1, ENPP5, CYP39A1, SLC25A27, CENPQ, MMUT, PGK2, LOC101927020, LOC100505985,
ENSG00000216775, LOC730101, ENSG00000217527, LINC01564, LRRC1, LRRC1-DT, RPL17P26, KIAA1586, PHF3, SCAT8, OGFRL1, MIR30A, KCNQ5, KHDC1, MTO1, ENSG00000229862, SLC17A5, CD109, CD109-AS1, COX7A2, PHIP, AL356776.2, LCA5, AL391840.3, AL359715.3,
IBTK, DOP1A, SNX14, SYNCRIP, ENSG00000271793, ZNF292, LOC124901355, SLC35A1, ORC3, RARS2, CNR1, PNRC1, PNRC1-DT, PM20D2, PM20D2-AS1, UBE2J1, CASP8AP2, MANEA, MANEA-DT, NDUFAF4, MMS22L, MIR2113HG, POU3F2, CCNC, SIM1,
ASCC3, ENSG00000260000, ENSG00000284999, QRSL1, RNU6-117P, LINC02532, MTRES1, PDSS2, FOXO3, SESN1, MICAL1, CDK19, RPF2, LINC02541, ENSG00000289925, MARCKS, ENSG00000289198, MROCKI, ENSG00000228624, NT5DC1, LOC124901385, RSPH4A, KPNA5, RFX6, ASF1A,
HSF2, HEY2, HINT3, PTPRK, ENSG00000289190, EPB41L2, ENSG00000200895, ENSG00000219532, CCN2, LINC01013, ENSG00000280155, VNN2, RPS12, SNORD101, SGK1, HBS1L, LOC124901405, LOC101928373, BCLAF1, MAP3K5, IL22RA2, IFNGR1, ENSG00000220412, LINC02539, NHSL1,
LOC124900217, CCDC28A, CCDC28A-AS1, REPS1, HECA, ENSG00000288714, HIVEP2, ENSG00000232618, AIG1, ENSG00000229017, PEX3, ADAT2, RNA5SP221, LTV1, PLAGL1, HYMAI, LOC100131041, FBXO30, EPM2A-DT, ENSG00000289851, AL138916.2, STXBP5, STXBP5-AS1, LOC124901426, AL031056.1,
TAB2, ZC3H12D, PPIL4, GINM1, KATNA1, PCMT1, ULBP2, ULBP1, IYD, PLEKHG1, MTHFD1L, ZBTB2, DCPH1, RMND1, SYNE1-AS1, ENSG00000217372, IPCEF1, RPL31P29, MIR3692, SRP72P2, TMEM181, DYNLT1, EZR, EZR-AS1, TAGAP,
ENSG00000288845, SOD2, WTAP, AL109933.5, AGPAT4, ENSG00000112541, LINC00602, PRR18, HNRNPA1P49, SFT2D1, LOC100289495, MPC1, ENSG00000261420, RPS6KA2, ENSG00000249141, RNASET2, MIR3939, AFDN, FRMD1, PHF10, ENSG00000227508, FAM120B, TBP, PDCD2, ENSG00000249852,
PDGFA-DT, PRKAR1B-AS1, SUN1, AC091729.2, GPER1, ENSG00000225981, MAFK, TMEM184A, LFNG, AMZ1, PAPOLB, WIPI2, ACTB, RNF216, ENSG00000235944, ENSG00000291099, AIMP2, PMS2, AC004895.1, GRID2IP, INTS15, ZNF316, CCZ1B, C1GALT1, ENSG00000271253,
ETV1, ANKMY2, BZW2, AGR2, AHR, LOC101927609, ENSG00000283321, ENSG00000236318, SNX13, ENSG00000279048, HDAC9, MACC1, GIRGL, ITGB8, ITGB8-AS1, STEAP1B-AS1, SNHG26, RPL12P10, KLHL7, ENSG00000230658, NUP42, TRA2A, GSDME, ENSG00000234999, OSBPL3,
CYCS, SPMIP4, CBX3, HNRNPA2B1, SNX10-AS1, LINC02981, HOXA1, HOTAIRM1, ENSG00000276528, ENSG00000253552, HOXA-AS3, CREB5, SCRN1, GGCT, ENSG00000196295, AC005154.3, ENSG00000281039, GARS1, AVL9, BBS9, RP9, RN7SL132P, HERPUD2, HERPUD2-AS1, SEPTIN7,
SEPTIN7-DT, ANLN, MATCAP2, RNU6-565P, GPR141, ENSG00000290149, GPR141BP, MPLKIP, SUGCT, ENSG00000289403, GLI3, ENSG00000290065, C7orf25, COA1, RPL32P18, NUDCD3, TMED4, AC004938.2, PPIA, H2AZ2-DT, PURB, AC004854.2, AC004847.1, MYO1G, SNHG15,
SNORA9, CCM2, FASTKD4, SEPTIN7P2, ENSG00000291208, SEC61G, SEC61G-DT, VOPP1, ZNF736, ZNF273, ENSG00000282381, CCT6P1, LINC03006, CCT6A2P, CRCP, ENSG00000290090, TPST1, LOC100996437, ENSG00000289015, RABGEF1, AC027644.3, ENSG00000289177, GTF2IRD1P1, TMEM248, AUTS2,
CALN1, POM121, AC211476.2, BCL7B, ELN, LIMK1, LAT2, RFC2, GTF2I, STYXL1, MDH2, HSPB1, CACNA2D1, DMTF1, DMTF1-AS1, TMEM243, CROT, TP53TG1, ENSG00000273623, ENSG00000276185, DBF4, SLC25A40, SRI, STEAP1, CLDN12,
ENSG00000273299, AKAP9, KRIT1, ENSG00000285953, ENSG00000289027, PEX1, RBM48, CDK6-AS1, VPS50, TFPI2, ENSG00000234695, AC003092.1, SLC25A13, SMURF1, ARPC1A, ENSG00000284292, LOC105375421, PDAP1, BUD31, ZNF394, ZNF655, ENSG00000272647, ZSCAN25, ZNF3, TAF6,
CNPY4, AC073842.1, STAG3, GPC2, CASTOR3P, ENSG00000184414, ENSG00000289886, MOSPD3, GNB2, TRIP6, MIR6875, SRRT, UFSP1, TRIM56, SERPINE1, VGF, FIS1, CUX1, SH2B2, PRKRIP1, ALKBH4, LRWD1, MIR5090, NAPEPLD, ENSG00000235354,
LHFPL3-AS1, ENSG00000228393, ENSG00000239569, KMT2E, ENSG00000242154, SRPK2, PUS7, RINT1, NAMPT, NAMPT-AS1, AC005050.3, CTB-30L5.1, CCDC71L, AC004917.1, PIK3CG, DUS4L, COG5, DUS4L-BCAP29, BCAP29, AC004839.2, CBLL1, CBLL1-AS1, AC073326.2, DOCK4, ZNF277,
TMEM168, LOC107986837, ENSG00000273571, ENSG00000276100, TSPAN12, FAM3C, NDUFA5, WASL, WASL-DT, ARF5, SND1, ENSG00000240790, MIR129-1, PRRT4, CALU, IRF5, TNPO3, TPI1P2, TSPAN33, AHCYL2, STRIP2, UBE2H, ENSG00000244036, CEP41, LINC00513,
AC016831.5, FLJ40288, PLXNA4, AC008154.1, BPGM, TMEM140, AC083862.2, CYREN, AC083862.3, MIR6509, WDR91, NUP205, RNU6-1154P, ENSG00000289600, LOC100128052, TRIM24, FMC1, FMC1-LUC7L2, KDM7A, KDM7A-DT, BRAF, DENND11, CASP2, ENSG00000231840, ZYX,
FAM131B-AS2, EZH2, ENSG00000286171, AC073140.2, RNY3, ZNF398, ZNF212, LOC155060, ZNF467, ENSG00000188707, REPIN1, GIMAP8, AOC1, KCNH2, SLC4A2, LOC128092247, AC010973.2, FASTK, AGAP3, ABCF2, ABCF2-H2BK1, RHEB, PRKAG2, ENSG00000290095, GALNT11,
KMT2C, FABP5P3, LINC01003, ACTR3B, ENSG00000289146, INSIG1, INSIG1-DT, ENSG00000218672, UBE3C, AC004863.1, TDRP, ENSG00000288580, LINC02950, ENSG00000289622, AC087269.3, LOC124900259, ENSG00000233609, ENSG00000248538, TNKS, PRSS51, TDH-AS1, FAM167A, BLK, ENSG00000269954, FDFT1,
AC069185.1, VPS37A, CNOT7, MTUS1, MTUS1-DT, FGL1, PCM1, ASAH1, SH2D4A, ATP6V1B2, LZTS1, NUDT18, REEP4, LGI3, POLR3D, MIR320A, PIWIL2, ENSG00000254064, CCAR2, PEBP4-AS1, CHILL1, LOC254896, ENSG00000284956, CHMP7, AC107373.3,
MIR6876, DPYSL2, ELP3, PNOC, AC021678.2, FBXO16, FZD3, INTS9, HMBOX1, KIF13B, DUSP4, LOC107986935, MAK16, RNF122, DUSP26, LINC01605, AC137579.1, ZNF703, ERLIN2, LOC102723701, ASH2L, BAG4, LSM1, TACC1, PLEKHA2,
TCIM, ENSG00000289853, ZMAT4, GPAT4, ENSG00000253133, ANK1, IKBKB, IKBKB-DT, VDAC3, CHRNA6, RNF170, HOOK3, MIR4469, FNTA, POMK, ENSG00000253330, ENSG00000233858, ENSG00000253924, AC022034.4, ATP6V1H, LYPLA1, MRPL15, RNU6ATAC32P, LOC100419615, LYN,
FAM110B, SDCBP, RAB2A, ENSG00000251396, AC068389.2, AC113143.3, YTHDF3, ENSG00000270673, CYP7B1, AC104232.3, ARMC1, PDE7A, ENSG00000272192, DNAJC5B, AC084082.1, TRIM55, MYBL1, VCPIP1, C8orf44-SGK3, SLCO5A1, SLCO5A1-AS1, MSC-AS1, MSC, RDH10, RPL7,
STAU2-AS1, LY96, LINC01111, PKIA, ZC2HC1A, ENSG00000286675, IL7, ENSG00000285744, LOC101927040, MRPS28, PAG1, LOC105375924, IMPA1, ZFAND1, SNX16, LINC02235, RBIS, WWP1, CPNE3, RMDN1, PARAIL, TMEM64, C8orf88, INTS8, LINC01298,
CFAP418, CFAP418-AS1, ENSG00000253945, MTERF3, PTDSS1, SDC2, TSPYL5, MTDH, AP002982.2, LAPTM4B, POP1, RIDA, NIPAL2, STK3, OSR2, AC016877.3, ENSG00000253180, VPS13B, VPS13B-DT, COX6C, AC105328.1, FBXO43, SPAG1, AP000424.2, ANKRD46,
PABPC1, SLEAR, ENSG00000253395, ZNF706, NCALD, RRM2B, ENSG00000246263, UBR5, ENSG00000253633, LOC101927245, AZIN1, ENSG00000253320, ATP6V1C1, AP003550.1, CTHRC1, LRP12, EBAG9, EBAG9UORF, ENSG00000253434, EXT1, ENSG00000225885, SAMD12, ENSG00000281641, DEPTOR, ENSG00000245330,
MTBP, MRPL13, HAS2-AS1, LINC02855, ZHX2, AC016405.2, ENSG00000272384, LOC124902013, AC068228.3, ZHX1, ATAD2, NTAQ1, LOC101927588, ENSG00000253227, TMEM65, NDUFB9, TATDN1, ZNF572, NSMCE2, WASHC5, PCAT2, CYRIB, ENSG00000253720, LOC124902027, LOC124902026,
ASAP1, EFR3A, PHF20L1, ENSG00000261220, AC105180.1, ENSG00000278454, AC083843.2, ENSG00000289405, TRAPPC9, CHRAC1, ENSG00000280326, DENND3-AS1, PTP4A3, TSNARE1, AC134682.1, JRK, LY6K, LYNX1, LYNX1-SLURP2, LY6E, ENSG00000247317, MINCR, TOP1MT, RHPN1, RHPN1-AS1,
GSDMD, MROH6, PYCR3, GFUS, ENSG00000181135, ENSG00000181097, SCRIB, GRINA, EXOSC4, AC109322.1, ENSG00000290230, GPAA1, CYC1, SCX, HSF1, BOP1, DGAT1, FBXL6, SLC52A2, VPS28, PPP1R16A, ENSG00000255182, LRRC24, ZNF251, RPL8,
MIR6850, ZNF7, ZNF250, DOCK8, DOCK8-AS1, RNU6-1073P, PUM3, ENSG00000289552, CDC37L1, CDC37L1-DT, PLGRKT, ERMP1, BRD10, MIR4665, LURAP1L-AS1, SNAPC3, BNC2, DENND4C, MLLT3, HACD4, KLHL9, CAAP1, IFT74, PLAA, IFT74-AS1,
RIGI, SMU1, CHMP5, BAG1, NFX1, AQP3, NOL6, UBE2R2-AS1, UBAP1, ENSG00000232983, RPP25L, DCTN3, ENSG00000279489, STOML2, RUSC2, SIT1, CCDC107, RMRP, ARHGEF39, CREB3, TLN1, MIR6853, TMEM8B, FAM221B, ENSG00000285645,
CLTA, GNE, AL450267.1, GRHPR, ENSG00000236156, POLR1E, DCAF10, SHB, ENSG00000255872, ENSG00000237557, LINC01506, PABIR1, SMC5, ENSG00000268364, KLF9, ABHD17B, C9orf85, ALDH1A1, RORB, NMRK1, OSTF1, RFK, GNA14-AS1, UBQLN1, UBQLN1-AS1,
KIF27, QNG1, SLC28A3, AGTPBP1, ISCA1, LOC124900285, AL353752.2, SPIN1, LOC124902204, NXNL2, S1PR3, MIR3153, SEMA4D, SYK, ENSG00000225511, ENSG00000290644, IPPK, FGD3, CARD19, LOC101927993, NINJ1, FAM120A, FAM120AOS, MIR548AU, PTPDC1,
ENSG00000158169, PTCH1, AL133477.2, HABP4, TSTD2, NCBP1, TRMO, AL499604.1, ANP32B, NANS, TGFBR1, ENSG00000234709, ZNF189, MRPL50, ALDOB, ENSG00000270982, OR13C2, FKTN, FKTN-AS1, RAD23B, TMEM245, EPB41L4B, PALM2AKAP2, TXN, PTGR1,
ENSG00000259953, PTBP3, HSDL2, KIAA1958, ENSG00000230185, HDHD3, RGS3, COL27A1, AKNA, AL138895.1, ATP6V1G1, TMEM268, PHF19, C5, GSN, AL513122.2, STOM, LOC102723324, ZBTB6, ZBTB26, LHX2-AS1, NEK6, PSMB7, WDR38, ARPC5L,
ENSG00000289285, RNU4-82P, RABEPK, GAPVD1, MAPKAP1, SLC2A8, ZNF79, NIBAN2, STXBP1, TTC16, PTRH1, FPGS, ENG, AL360268.1, PTGES2, PTGES2-DT, GOLGA2, SWI5, SLC27A4, URM1, ENDOG, SPOUT1, LRRC8A, KYAT1, DOLPP1,
AL592211.2, CRAT, AL158151.4, ENSG00000204055, ENSG00000179082, LINC01503, AL353803.4, LOC124900275, LOC105376292, TOR1B, TOR1A, ENSG00000224988, FNBP1, FAM78A, AL157938.4, ENSG00000289000, ENSG00000230289, UCK1, RAPGEF1, GFI1B, GTF3C5, LOC105376306, SURF6, MED22, RPL7A,
SURF1, SURF2, REXO4, VAV2, BRD3OS, WDR5, ENSG00000273249, RXRA, MIR4669, AL669970.2, COL5A1, LOC105376314, UBAC1, TMEM250, QSOX2, DNLZ, SNAPC4, NOTCH1, NALT1, MIR4674, LINC01451, MIR126, DIPK1B, SNORA17A, ENSG00000281808,
LCN8, TMEM141, ENSG00000272896, CCDC183, MIR4292, MAMDC4, EDF1, ENSG00000148362, CLIC3, UAP1L1, MAN1B1, MAN1B1-DT, SSNA1, ANAPC2, TPRN, TMEM203, NDOR1, RNF208, RNF224, STPG3-AS1, ENSG00000270259, MIR7114, PNPLA7, MRPL41, DPH7,
ENSG00000283411, ARRDC1-AS1, ENSG00000255585, MT-TF, MT-RNR1, MT-ND1, MT-TL1, MT-TV, MT-RNR2, MT-ND3, MT-ND4, MT-TG, MT-TR, MT-ND4L, MT-TH, MT-TS2, MT-ND5, MT-TL2, MT-ND6, MT-CYB, MT-TE, PLCXD1, LINC00685, SLC25A6, ENSG00000169093,
P2RY8, ENSG00000289620, CD99P1, MIR6089, LINC03112, STS, PUDP, MIR4767, PNPLA4, ASB9, PIGA, PIR, CLTRN, ENSG00000285602, CA5BP1, ZRSR2, AP1S2, ENSG00000289237, TXLNG, SCML1, ENSG00000286724, PDHA1, MAP7D2, EIF1AX, RPS6KA3,
CNKSR2, LOC124905258, CXorf58, APOO, ENSG00000289472, TAB3, ENSG00000238123, AL592164.2, ENSG00000288856, ATP6AP2, CXorf38, MED14, ENSG00000234636, USP9X, EFHC2, KDM6A, ENSG00000236751, ZNF674-AS1, ZNF674, RP2, NDUFB11, RBM10, UBA1, CDK16, ZNF41,
ENSG00000196741, ARAF, ENSG00000289890, TIMP1, CFP, ENSG00000283743, ZNF81, ZNF182, SPACA5, SLC38A5, PORCN, PORCN-DT, EBP, ENSG00000286268, RBM3, AC115618.1, WDR13, SUV39H1, PQBP1, TIMM17B, SLC35A2, KCND1, TFE3, GPKOW, MAGIX,
PPP1R3F, ENSG00000286181, ENSG00000290184, CCNB3, FAM156A, KDM5C, HSD17B10, PHF8, FAM120C, TSR2, APEX2, MAGEH1, MIR4536-2, MIR4536-1, ENSG00000227486, KLF8, UBQLN2, LINC01278, OPHN1, YIPF6, ENSG00000289038, IGBP1, DLG3, DLG3-AS1, IL2RG,
ENSG00000285171, ITGB1BP2, OGT, CXCR3, HDAC8, ENSG00000285547, CHIC1, MAP2K4P1, XIST, ENSG00000278039, JPX, ENSG00000274430, ENSG00000276784, ENSG00000273974, ENSG00000275254, ENSG00000275625, SLC16A2, RLIM, PBDC1, PGK1, P2RY10, ITM2A, BRWD3, LOC124905202, DACH2,
XKRX, CENPI, BTK, ARMCX2, TCEAL8, TCEAL1, MORF4L2, ENSG00000231154, FAM199X, MORC4, TSC22D3, PSMD10, ATG4A, COL4A5, ACSL4, ENSG00000289365, ENSG00000289870, LOC105373314, PLS3, WDR44, DOCK11, CT47C1, PGRMC1, SLC25A43, SLC25A5,
SLC25A5-AS1, NKRF, ENSG00000289864, MIR766, NKAP, ENSG00000282933, CUL4B, MCTS1, C1GALT1C1, XIAP, SMARCA1, SASH3, ZDHHC9, AIFM1, AL139234.1, ZNF280C, ENOX2, RAP2C, RAP2C-AS1, GPC4, PHF6, INTS6L, INTS6L-AS1, ENSG00000176289, EOLA1,
ENSG00000241489, EOLA1-DT, MTMR1, PNCK, PLXNB3, ARHGAP4, RENBP, HCFC1-AS1, HCFC1, MIR3202-1, MIR3202-2, FLNA, SNORA70, ATP6AP1, ATP6AP1-DT, LAGE3, SLC10A3, G6PD, MPP1, SPRY3, TMLHE, IL9R, EIF1AY, TTTY10

Transcription factor: PBX3 (PBX homeobox 3)
